Organism: Drosophila melanogaster
Source: FlyBase gene groups

Members (13):
Ada2a, Ada3, Atac1, Atac2, Atac3, Chrac-14, D12, Gcn5, Hcf, Mocs2B, NC2beta, Sgf29, wds

Gene group: Atac complex (ATAC)
Identifier: FBgg0000138
Parent terms: subgroup of Gcn5-containing complexes (GCN5)
